# pindolol

Organism: Homo sapiens
Source: DSigDB
Evidence: ChEMBL activity

Targets (3):
- ADRB1 (adrenoceptor beta 1)
- ADRB2 (adrenoceptor beta 2)
- GLA (galactosidase alpha): Potency 10000.0 nM
